Organism: Homo sapiens
Source: DisGeNET, curated associations
Class: Disease or Syndrome

Associated genes (101):
- ATP5F1B (ATP synthase F1 subunit beta): score 0.50; CTD; 1 papers
- A2M (alpha-2-macroglobulin): score 0.30; CTD; 1 papers
- AFM (afamin): score 0.30; CTD; 1 papers
- AHSG (alpha 2-HS glycoprotein): score 0.30; CTD; 1 papers
- ALB (albumin): score 0.30; CTD; 4 papers
- AMBP (alpha-1-microglobulin/bikunin precursor): score 0.30; CTD; 2 papers
- AVP (arginine vasopressin): score 0.30; CTD; 1 papers
- B2M (beta-2-microglobulin): score 0.30; CTD; 3 papers
- BAX (BCL2 associated X, apoptosis regulator): score 0.30; CTD; 1 papers
- BDKRB2 (bradykinin receptor B2): score 0.30; CTD; 1 papers
- C3 (complement C3): score 0.30; CTD; 1 papers
- CD44 (CD44 molecule (IN blood group)): score 0.30; CTD; 1 papers
- CLU (clusterin): score 0.30; CTD; 6 papers
- CCR5 (C-C motif chemokine receptor 5): score 0.30; CTD; 1 papers
- CP (ceruloplasmin): score 0.30; CTD; 1 papers
- CST3 (cystatin C): score 0.30; CTD; 2 papers
- CYP2C19 (cytochrome P450 family 2 subfamily C member 19): score 0.30; CTD; 1 papers
- CYP2C9 (cytochrome P450 family 2 subfamily C member 9): score 0.30; CTD; 1 papers
- CYP2D6 (cytochrome P450 family 2 subfamily D member 6 (gene/pseudogene)): score 0.30; CTD; 1 papers
- NQO1 (NAD(P)H quinone dehydrogenase 1): score 0.30; CTD; 1 papers
- HBEGF (heparin binding EGF like growth factor): score 0.30; CTD; 1 papers
- EDN1 (endothelin 1): score 0.30; CTD; 1 papers
- EGFR (epidermal growth factor receptor): score 0.30; CTD; 1 papers
- EPHX2 (epoxide hydrolase 2): score 0.30; CTD; 1 papers
- EPO (erythropoietin): score 0.30; CTD; 2 papers
- G6PD (glucose-6-phosphate dehydrogenase): score 0.30; CTD; 3 papers
- GAS6 (growth arrest specific 6): score 0.30; CTD; 1 papers
- GC (GC vitamin D binding protein): score 0.30; CTD; 1 papers
- GFER (growth factor, augmenter of liver regeneration): score 0.30; CTD; 1 papers
- GSK3B (glycogen synthase kinase 3 beta): score 0.30; CTD; 1 papers
- GSTA1 (glutathione S-transferase alpha 1): score 0.30; CTD; 1 papers
- GSTM2 (glutathione S-transferase mu 2): score 0.30; CTD; 1 papers
- GSTP1 (glutathione S-transferase pi 1): score 0.30; CTD; 1 papers
- HBG2 (hemoglobin subunit gamma 2): score 0.30; CTD; 2 papers
- HEXB (hexosaminidase subunit beta): score 0.30; CTD; 1 papers
- HMOX1 (heme oxygenase 1): score 0.30; CTD; 1 papers
- HP (haptoglobin): score 0.30; CTD; 1 papers
- HPX (hemopexin): score 0.30; CTD; 1 papers
- HSPA1A (heat shock protein family A (Hsp70) member 1A): score 0.30; CTD; 2 papers
- IFNA2 (interferon alpha 2): score 0.30; CTD; 1 papers
- IGF1 (insulin like growth factor 1): score 0.30; CTD; 1 papers
- IGFBP1 (insulin like growth factor binding protein 1): score 0.30; CTD; 1 papers
- IL6 (interleukin 6): score 0.30; CTD; 1 papers
- IL10 (interleukin 10): score 0.30; CTD; 1 papers
- INS (insulin): score 0.30; CTD; 1 papers
- KLK1 (kallikrein 1): score 0.30; CTD; 1 papers
- KNG1 (kininogen 1): score 0.30; CTD; 2 papers
- LCN2 (lipocalin 2): score 0.30; CTD; 5 papers
- LRP2 (LDL receptor related protein 2): score 0.30; CTD; 1 papers
- MPO (myeloperoxidase): score 0.30; CTD; 1 papers
- MTHFR (methylenetetrahydrofolate reductase): score 0.30; CTD; 1 papers
- NFE2L2 (NFE2 like bZIP transcription factor 2): score 0.30; CTD; 1 papers
- NFKB1 (nuclear factor kappa B subunit 1): score 0.30; CTD; 1 papers
- NOS2 (nitric oxide synthase 2): score 0.30; CTD; 1 papers
- NOS3 (nitric oxide synthase 3): score 0.30; CTD; 1 papers
- NPPA (natriuretic peptide A): score 0.30; CTD; 3 papers
- ORM1 (orosomucoid 1): score 0.30; CTD; 1 papers
- SERPINA1 (serpin family A member 1): score 0.30; CTD; 1 papers
- PLG (plasminogen): score 0.30; CTD; 1 papers
- POMC (proopiomelanocortin): score 0.30; CTD; 1 papers
- PPARG (peroxisome proliferator activated receptor gamma): score 0.30; CTD; 3 papers
- SLC11A1 (solute carrier family 11 member 1): score 0.30; CTD; 1 papers
- SOD1 (superoxide dismutase 1): score 0.30; CTD; 1 papers
- SPP1 (secreted phosphoprotein 1): score 0.30; CTD; 2 papers
- TF (transferrin): score 0.30; CTD; 1 papers
- TFF3 (trefoil factor 3): score 0.30; CTD; 1 papers
- TGFB1 (transforming growth factor beta 1): score 0.30; CTD; 1 papers
- TLR2 (toll like receptor 2): score 0.30; CTD; 1 papers
- TLR4 (toll like receptor 4): score 0.30; CTD; 1 papers
- TNF (tumor necrosis factor): score 0.30; CTD; 3 papers
- TP53 (tumor protein p53): score 0.30; CTD; 1 papers
- TTR (transthyretin): score 0.30; CTD; 1 papers
- VEGFA (vascular endothelial growth factor A): score 0.30; CTD; 2 papers
- RAPGEF3 (Rap guanine nucleotide exchange factor 3): score 0.30; CTD; 1 papers
- GPNMB (glycoprotein nmb): score 0.30; CTD; 1 papers
- FSTL1 (follistatin like 1): score 0.30; CTD; 1 papers
- SIRT1 (sirtuin 1): score 0.30; CTD; 1 papers
- HAVCR1 (hepatitis A virus cellular receptor 1): score 0.30; CTD; 10 papers
- IL20 (interleukin 20): score 0.30; CTD; 1 papers
- TNFRSF12A (TNF receptor superfamily member 12A): score 0.30; CTD; 1 papers
- UGT1A9 (UDP glucuronosyltransferase family 1 member A9): score 0.30; CTD; 1 papers
- UGT1A1 (UDP glucuronosyltransferase family 1 member A1): score 0.30; CTD; 1 papers
- AMN (amnion associated transmembrane protein): score 0.30; CTD; 1 papers
- SLC22A12 (solute carrier family 22 member 12): score 0.30; CTD; 1 papers
- SLC22A24 (solute carrier family 22 member 24): score 0.30; CTD; 2 papers
- UOX (urate oxidase (pseudogene)): score 0.30; CTD; 1 papers
- MIRLET7I (microRNA let-7i): score 0.30; CTD; 1 papers
- MIR10A (microRNA 10a): score 0.30; CTD; 1 papers
- MIR122 (microRNA 122): score 0.30; CTD; 1 papers
- MIR140 (microRNA 140): score 0.30; CTD; 1 papers
- MIR143 (microRNA 143): score 0.30; CTD; 1 papers
- MIR148A (microRNA 148a): score 0.30; CTD; 1 papers
- MIR192 (microRNA 192): score 0.30; CTD; 1 papers
- MIR215 (microRNA 215): score 0.30; CTD; 1 papers
- MIR23A (microRNA 23a): score 0.30; CTD; 1 papers
- MIR25 (microRNA 25): score 0.30; CTD; 1 papers
- MIR30A (microRNA 30a): score 0.30; CTD; 1 papers
- MIR30D (microRNA 30d): score 0.30; CTD; 1 papers
- MIR99A (microRNA 99a): score 0.30; CTD; 1 papers
- MIR146B (microRNA 146b): score 0.30; CTD; 1 papers
- OCLN (occludin): score 0.30; CTD; 1 papers

Disease: Acute Kidney Insufficiency
UMLS: C1565662
